BIOCARTA_CELL2CELL_PATHWAY
Homo sapiens, MSigDB C2, Enrichment Map gene sets

Genes (9):
ACTN1, ACTN2, CSK, CTNNA1, CTNNA2, CTNNA3, LRRTM2, PECAM1, VCL
